# hsa-miR-488

Organism: Homo sapiens
Source: Harmonizome dataset TargetScan Predicted Conserved microRNA Targets
Set type: microRNA
Association: target gene-microRNA associations predicted using conserved miRNA seed sequences
Measurement: association by computational motif search

microRNA 488. microRNAs (miRNAs) are short (20-24 nt) non-coding RNAs that are involved in post-transcriptional regulation of gene expression in multicellular organisms by affecting both the stability and translation of mRNAs. miRNAs are transcribed by RNA polymerase II as part of capped and polyadenylated primary transcripts (pri-miRNAs) that can be either protein-coding or non-coding. The primary transcript is cleaved by the Drosha ribonuclease III enzyme to produce an approximately 70-nt stem-loop precursor miRNA (pre-miRNA), which is further cleaved by the cytoplasmic Dicer ribonuclease to generate the mature miRNA and antisense miRNA star (miRNA*) products. The mature miRNA is incorporated into a RNA-induced silencing complex (RISC), which recognizes target mRNAs through imperfect base pairing with the miRNA and most commonly results in translational inhibition or destabilization of the target mRNA. The RefSeq represents the predicted microRNA stem-loop. [provided by RefSeq, Sep 2009] (NCBI Entrez Gene Database, 574441)

Genes (382):
PPFIA1, PRR14L, RPS6KA6, CCNG1, PSEN1, PRDM10, RAB11FIP1, SLCO1C1, CGNL1, DAZL, NADK, POMC, PRRC2B, EMC4, GRIA3, DAZ4, DAZ1, AEBP2, RAB9B, DAZ2, SMIM17, BTG1, SEC63, CENPO, LGI1,
SLC4A7, MTURN, DENND2C, DAZ3, EIF3A, NIPAL3, ERLEC1, BRPF1, RNGTT, ERP44, NOL4L, ZNF281, TBC1D12, INTS15, USP14, AKAP13, SLC40A1, HS6ST2, CPLANE1, PIWIL3, RHOT1, STAM, NRSN2, TENM1, FGFR3,
NKX3-1, DIPK1A, SLITRK6, PCDH18, KLLN, RAD51B, CTDSPL, MAVS, CDKL4, KDELR3, EIF2S1, PAFAH1B1, MAP3K1, TNFSF11, CERS6, POLR1D, HYCC2, ANXA4, SIN3A, SELENOI, PPP1R12B, FAM120A, SERF1B, CREBZF, CEP70,
FSCN1, TMEM33, RBBP5, C11orf58, UBASH3B, SERF1A, MYT1L, CSMD1, AP1AR, KIAA1217, EPHA5, HOOK3, BMPR1A, ARHGEF11, PLPP3, NCBP1, LHX6, PPME1, IMPACT, TANC2, SYT1, S100A3, RBM7, UFM1, TET3,
ORC2, ARMCX3, DMBX1, SAMD5, SHC4, EBF2, PXDN, STX7, PFKFB3, HIPK2, LRRC41, EPB41L3, UST, MAP2, PLEKHH2, DCTD, UVRAG, MAF, ARFIP2, MAT2A, ANAPC16, BTBD7, COIL, BRWD3, ESRRG,
SETX, RABEP1, DCAF7, USP30, PKIA, MTUS2, PPAN, VPS35, AP3B1, MARCHF3, DNAJA2, SMARCC1, ARID2, LOC100507462, ANKRD13C, USP31, ZNF654, BCL2L11, RAP1B, GTF2I, RNF141, SPTSSA, MFN1, SLC17A7, DLD,
SRF, RBMS3, ATP2B1, RAB14, CALM1, PARP8, GABPA, ZFYVE26, PDE8A, NAP1L1, SLC44A1, SH3BGRL, NEXMIF, PGRMC2, ITPR2, AFF4, PRIMA1, NUDT4, CCDC85C, CDKN1B, VAMP4, C1orf21, RXRB, NUDT15, SYT9,
CCDC71, UBE2L3, EFHC1, CAPRIN1, NEUROD4, PRTG, KIAA1328, VPS4B, CRACD, AHRR, ARHGEF6, TSC22D1, UBR1, SLC16A2, SNX27, KNG1, STRN, HEPACAM, ZDHHC21, NPR3, IMPG2, VIM, MLEC, REPS2, DOCK5,
TM4SF20, PITPNM1, EIF2AK3, RAB11FIP4, TMEM184C, ZBTB46, HAUS5, IER2, NGDN, OTUD4, ANKRD28, SLC7A1, EIF2S2, SFTA3, OPHN1, MIP, CLINT1, LSM10, SRSF1, DCLK1, TSPAN3, SMCO4, ZNF687, LDLRAD4, TFAP2A,
MAPK1, DCX, TAOK3, SUPT5H, CIB2, DNAJB1, LOX, CELF6, MYORG, MBNL1, UTP15, FBXO9, GRPEL2, RBMXL2, PRDM6, ACOX1, PLEKHA6, BPIFB4, ARIH2, GPR158, NLGN3, ABRA, EIF4E3, RIMS4, PRPF40A,
PPM1L, CCDC88A, TEAD1, TIFAB, C1GALT1, PEG10, CLLU1, CALCR, PHACTR4, SLC48A1, NEUROG2, RALGAPA2, STK25, RNF41, FZD4, USP48, SPAG9, SP3, EML6, ERN1, ARPC4-TTLL3, STK4, RPP25, ARHGAP24, CELF3,
ZFAND3, ENAH, STX1B, RYBP, PTCH1, NAMPT, NFIB, SLC2A12, DYNLT5, JADE1, EFTUD2, UBE2R2, FEM1C, RAB37, PKNOX1, TRIM66, TMEM260, DSEL, PDCD4, ZNHIT6, CBL, RNFT2, CLRN1, SH2B3, SOBP,
SORL1, ACVR1C, STC2, FGD1, APBB2, MFSD8, EFNA5, RAB3B, QKI, MLH3, POF1B, CNOT6L, NFIA, CYBRD1, SHB, MEGF11, DCC, FUT9, SIDT2, TP53INP2, PIK3R1, RIMKLA, SLC22A23, PHF8, SLC30A7,
ADAM11, NSD1, GABRB3, SYT14, SMAD2, FAM169A, UBIAD1, KLHL3, ZDHHC8, KCTD20, SMCR8, ZFAND5, POLR2F, NOS1, PRP4K, KCNN3, SP6, RIMBP2, CYB561D1, ACVR2B, MDGA1, EDEM1, SPRED1, KCNQ3, AKAP5,
SPRY3, CACNG7, CFAP44, TENT4B, SLC25A53, ONECUT2, ZFHX3, BNC2, LPP, TBC1D15, SP1, PTPRT, ZBTB41, ST8SIA2, ACADSB, ADAT2, VAPB, FRMPD4, CNR1, IGF1, SH3TC2, ZCCHC14, HIF1AN, RORA, SSTR1,
SERBP1, FOXP2, ZNF592, LRATD1, PTGR3, UNC5C, MNT

Link: http://www.targetscan.org/cgi-bin/targetscan/vert_70/targetscan.cgi?mirg=hsa-miR-488
